Disease: familial isolated hypoparathyroidism 1
Species: Homo sapiens
Database: Alliance of Genome Resources disease annotations
Description: A familial isolated hypoparathyroidism that has material basis in heterozygous, homozygous, or compound heterozygous mutation in the parathyroid hormone PTH gene on chromosome 11p15.
Identifier: DOID:0061150
Synonyms: Familial Isolated Hypoparathyroidism 1; FIH1; PTH-RELATED DISORDERS
Parent terms: is a autosomal dominant disease; is a autosomal recessive disease; is a familial isolated hypoparathyroidism
Evidence codes: IAGP association of genotype and phenotype

Associated genes (1):
- PTH (parathyroid hormone): implicated, IAGP
